periodontitis
Homo sapiens, Harmonizome dataset DISEASES Text-mining Gene-Disease Association Evidence Scores

Inflammation and loss of connective tissues supporting or surrounding the teeth. This may involve any part of the PERIODONTIUM. Periodontitis is currently classified by disease progression (CHRONIC PERIODONTITIS; AGGRESSIVE PERIODONTITIS) instead of age of onset. (From 1999 International Workshop for a Classification of Periodontal Diseases and Conditions, American Academy of Periodontology) (Experimental Factor Ontology, EFO_0000649)

Set type: disease
Association: gene-disease associations from automated text-mining of biomedical literature
Measurement: association by text-mining

Genes (470):
IL1B MMP8 HSPB7 IL1A TNFRSF11B SERPINF2 TNF TNFSF11 CRP TLR2 MMP1 IL6 TLR4 CXCL8 CTSC MMP9 TIMP1 CD79A LTF MMP2 ELANE ACP3 HSPD1 MMP3 MCM8
GUSB FCGR2A MMP13 CD4 PTGS2 CCL2 TRIM25 MPO NFATC1 IL4 IL10 IL1RN ICAM1 ALPL CTSG ALPG ALPP CAMP FN1 IL17A TIMP2 CTSK GLT6D1 GOT1 RALA
GOT2 C5AR1 RUNX2 KLK11 FPR1 VDR MMP14 BGLAP DEFB4A CST4 SLPI ITGAM JUN DEFB1 DEFB103A F2RL1 DEFB103B CA8 BMP2 CTSB CA9 DEFA3 HSP90AB2P ALB CTRL
SELE JMJD6 GFRAL CCL3 IL18 TGFB1 OSM LYZ SOD2 FOS DPP7 MAPK8 RBSN CCT8 CD68 BPIFA2 CXCL10 CD19 HEXD SP7 S100A8 PLG IBSP UBXN8 CSN1S1
AMELY CAT IRAK1 TRAF6 CTSS LBP CKAP2L ITGAL SERPINA1 HMGN2 FGF2 CCL5 BRINP3 SMARCA4 BSG TMEM258 AMELX SERPINB2 KPNA5 DEFB104B LPO NFAT5 NT5M SMARCA2 CD83
C1QB FOXP3 HMOX1 TSPO NOTCH1 IL23A LAP3 RETN OCSTAMP VCAM1 CCL20 OSBPL10 CCT3 CCR5 MBOAT7 TAC1 CSF2 MUL1 MOAP1 TLR1 CALCR KCNK1 CD209 SELL KNG1
MMP7 ARPP21 NAMPT CEMP1 LYZL2 TREM1 ABHD12B AP3B2 CLDN15 GPI SPP1 CD40 CST3 AMBN AGER TF CD86 LTA LEP FBXO38 ACTR3 FERMT1 WHAMM PRTN3 DCSTAMP
NFKBIL1 S100A9 CALCA NFKBIE FDPS CCR1 NOD1 HAX1 CASP3 FGF7 PADI2 TBX21 ACTB CLU ADGRE1 TLR9 CAMTA1 DEFA1 DEFA1B FDCSP IL12B HPR HDC CLPB CD40LG
CD80 PTGES INS GATA3 ACTG1 SERPINA5 NIN THNSL2 MPZ PTGES3 IRAK3 CAP2 MGAM GPX1 HP NFKBID CTSD CCR2 ITGB2 RGS12 DPP4 NPS NLRP2 IL6R GPX5
HLA-C GPX4 DGKD FCGR3A IL17F GIN1 CHORDC1 FCGR3B TLR5 CTSL HMGB1 TUBB4B TIMP3 PAQR7 SLC9B2 KRT23 ABO SIGLEC15 SOS2 CD180 NR1I2 NELFCD SVIL CTLA4 NLRP3
MYD88 CA5A CHID1 CXCR1 CST2 ITGA6 CP IL11 SLC36A3 ITPKA PARP1 DCN KPNA4 GLB1 CCT6A CD1A PADI4 IL2 FBL IKBKE AMTN HGF PRSS21 CCN1 PTGES2
TIMP4 CXCR2 CCL13 PLA2G7 KCNK6 C3 AKT1 VAMP3 MKLN1 CARD17P ADSL ATP13A1 CA6 HACD1 PELI1 PTGER4 PTH MAP1LC3A HLA-A SMR3B ST13 ACER3 CAP1 UHRF2 CA2
CXCL5 NPB KPNA3 CEACAM7 TNFRSF1A FBLL1 ZNF675 MMP26 SPG7 IGHA2 CXCL12 PDGFB NCR2 NEK4 FPR2 CA1 OCLN FCGR1A TWSG1 BOP1 IL6ST CMKLR1 SLC52A3 PEF1 LY96
CCL4 IFNGR1 F2R IL34 SLAMF7 FCAR SOCS2 MMAA IL12A MAPK3 SELP HBA2 CDIPT CHRNA4 NELFE VEGFA MAPK14 CHI3L2 LAMP3 ESAM CSF1 CXCR3 NOS2 HBA1 IL1R2
LCP1 NFKBIA F12 COTL1 IL2RA GAGE12F DLX5 GAPDH SERPINE1 GC PXN HLA-DRB1 IL1R1 CA14 IL13 CAV1 MCAM FCGR2B IRF8 PRB2 CXCL3 CDH1 CD5 CXCL1 CR1
HGFAC STAT1 SPAG5 FAM20A F11R ETS1 ITGB1 STAM EGR3 CA3 DUOX1 RPAP3 SOCS3 CSF2RB CA13 RGS10 BMP7 VPS11 PIMREG CDH5 MGP MDK CD38 ITGA2 PRSS50
CNOT1 PYM1 CCL23 NRG1 NLRP6 NAGPA MYOM2 OR5K1 IL19 SLC23A1 CCL11 CCR3 STAC BIN3 KRT14 MAP9 MMP25 MMP28 DLL1 AMY1C AMY1A AMY1B IL12RB2 AAAS VIP
DUOX2 AJAP1 LCN1 EDA LOX MIXL1 CCL7 PRF1 B3GAT1 CIITA INSC CD69 CYP2R1 HSF4 IFNL1 GRAP2 APPL1 ADAM8 PGF CDKN2B APOH AZGP1 EPHA4 H2BC26 H2BC18
LAX1 H2BC1 H2BC5 H2BC9 LPP LDHAL6A H2BC7 H2BC4 MMP12 PIGR AGPS COL4A1 AIFM1 GADD45B CCL4L2 B2M CCL4L1 DYNLT1 WNT10A LMX1B
